Organism: Homo sapiens
Source: Harmonizome dataset DisGeNET Gene-Disease Associations
Set type: disease
Association: gene-disease associations curated from genetic association studies
Measurement: genetic association by data aggregation from genome-wide association and other genetic association studies

Genes (915):
AVEN, EMG1, IL23R, MYBPH, MMP1, EGFR, RBM45, H4C15, CXCL5, RO60, BMS1, RNASE3, MYC, CCL21, PRKCD, ITGB2, HMGB1, TRIM21, FKBP1A, SMAD2, CSAD, PLCL2, FCN2, SIRT1, CARD16,
MMRN1, GOPC, FLNB, SFTPB, ROBO4, TNIP1, IL10RB, GSDMA, GATA3, PDAP1, PSMB6, PAK3, LGALS3, IL13, SYS1, CEL, CST4, JUND, EBI3, LGALS9, IL1RN, SERPINE2, STING1, RNPS1, TSPY10,
EGR2, DSG2, S100A4, STAT3, IGF1, SLC38A1, HSP90AA1, TLR7, AGER, CD44, LEP, COL18A1, XRCC1, FLT1, DNAH5, APOBEC3A_B, COPB2, TGFBR1, PRSS55, FLI1, DDT, TUSC2, SOST, NOX4, ADAM17,
CYP2D6, EGR3, IFNAR1, TM7SF2, ZC3H10, ANKS1A, IFNL3, KRT1, NFIC, JAZF1, ICOS, CCL25, CD1D, IL16, KIR2DL2, NID2, TLR3, OXCT1, CCR6, HDC, SNAI2, CD40, ACE, CST3, CD72,
CASP3, HLA-G, MPZ, LIF, THY1, NR0B2, ENG, TPI1, JUNB, UTP14A, CXCL14, S100A7, MMP12, LRIT1, HSP90AB1, NUP85, MUC1, TRPC1, GAB1, PRPF31, SMG7, CASP1, CAV1, CTLA4, IFT122,
ESYT1, MX1, OAS2, KRT7, RTCA, MAGI2, TAP2, SSB, SMG1, SP1, DNAI1, ATM, PDGFA, CD1A, TRAF6, DLL1, MMP9, MMP3, IL13RA2, HOXD13, DHX16, PLD3, TP53, IRF4, MUC5B,
ADORA2A, DKK1, FAM167A, IL1R1, FAS, SLIT2, P4HB, EGR1, TBX1, DDX46, TLR2, SPARC, CSF1, IL12RB2, LIFR, BMP6, NDN, TNFSF13, XYLT2, CXCR2, LOC105375355, ACR, GSTM1, MUC2, SSNA1,
RHOC, CTNNB1, IL18, CENPA, PLAT, TGFB2, NOS1, MT-CO2, DDX19A, HSPA1L, SMUG1, IL3, KIR3DL1, TAC1, DOK5, MYB, KL, IL21R, PSORS1C2, RORC, WDR11, CD34, CAST, ACTA2, SCLY,
TNF, CD247, SELL, APOBEC3A, LGALS7, MBL2, CXCL11, TNFSF4, PARP1, PTBP1, IRF7, CD36, DDR2, ATF3, OASL, IL2, SAMD9L, ALOX5, TSPY1, SLC27A5, VDR, IL2RB, TSHR, IL6, TAS2R13,
CD58, DPP4, SLCO6A1, ECE1, ATG5, SOX5, KLRB1, IL21, SUV39H2, CCR2, ANGPT2, CYP1A1, COL1A1, ST6GAL1, KIR2DL5B, TRIB3, PDCD1, ABCC6, TLR10, SFRP1, MSC, CD68, PRKCA, VTN, IDO1,
TAP1, GDF15, TIMP2, LMNA, NOS3, MYBL2, HLA-DQB1, ID2, INTS4, NKX2-5, IL13RA1, TNFRSF12A, LOX, PLAU, BANK1, SRPK2, FCGR3B, KIR2DS1, ERAL1, CHI3L1, RBFOX2, ARHGAP31, ASAP1, ATN1, CD70,
ICOSLG, KDR, JUN, TAL1, IL4, TNFRSF4, ACVRL1, TGFBR2, IRF8, PAM, SLPI, TNFSF13B, AHSA1, PMP22, DNAAF3, SNRNP70, APOH, CENPC, IL33, OSMR, HLA-DQA1, CD19, SLC11A1, LTB4R, CDK5,
CDK2AP2, IFIT1, FBL, NXF1, PGM1, STAT4, F8, POLDIP2, SERPINH1, SEMA3A, S100A6, CARMIL1, NRP1, CDH5, PDCD1LG2, PIK3CD, CD14, TNFRSF1B, IFNAR2, EPHA1, TXN, TOP1, RETN, POLR3A, ITGAL,
CD226, RAG2, PRKG1, IFNA13, IL17A, STAT5B, FAM111B, PI3, TSKU, NLRP1, ST3GAL1, S1PR5, CBL, VIPR2, CD46, IL26, IL17F, GDE1, HAVCR2, IL1B, SEMA4D, FCGR2B, GORASP1, DCN, EPHB2,
ADAM8, PHRF1, TAB1, TNFRSF11B, ACTB, PRL, TNFRSF10B, EXOSC10, GRB2, CD69, GZMA, MAPK14, PLAA, SEMA4A, CENPB, TBK1, TNFRSF14, IFNG, NLRP3, FAM20A, CBX5, FCGR3A, CXCL12, CD244, PTEN,
KLK1, MBD1, LAMTOR2, H4C13, GCHFR, SFRP4, LRRC34, PTGS2, MRPS30, HLA-B, TLR9, ESR1, IRF5, TSPY3, SDC2, TWIST1, CDC42EP1, SEMA3E, ADIPOQ, ZNRD2, GSDMB, SMAD4, KCNA5, CYBA, THBS1,
CRP, CDK6, KIR2DS2, ALDH3A2, WNT1, FOXO3, EZH2, PXN, IL17B, CCR3, CNTRL, SPAAR, SULT1E1, SCGB1A1, EFEMP2, STN1, TBX21, RELA, STAT6, KIR3DL2, CHST8, IRAK1, HLA-DMB, BTG3, PAH,
KLF4, GSK3B, FLVCR1, CHRM5, HLA-DRA, ANXA1, IGFBP3, UBE4B, SERPINA3, SYNE1, WNK1, COMP, TNXB, AIMP2, NT5C1A, EIF2B1, GLI1, ACSBG1, MT1G, SUMO1, SFTPD, SMURF1, CDC42, SELE, HFE,
IL2RA, LOXL2, BMPR2, KRAS, SPAG9, EGFL7, TNFSF14, CYP2B6, SMN2, ELANE, FCRL4, ADA, ZMPSTE24, LGALS7B, WIF1, RNF19A, KIAA0319L, NFKB1, CD248, IFNL1, HLA-DRB1, BST2, ROCK1, AIF1, GREM1,
KIR2DL3, CRK, CDSN, CEBPZ, IL22, CCN2, GYPA, OTUD6B, FLT4, CX3CL1, LRPPRC, APLN, AQP1, PIK3CG, CD28, ABCB1, AKT1, RXFP1, ITGB5, PGF, HHAT, FOLR2, MMP21, SERPINA1, EGF,
SOD3, CCL27, SEC14L2, RAC1, SRY, CD24, FOSB, EIF2B2, CCR7, WHR1, SERPINF1, AGT, HBEGF, MMP23B, FPR2, ROS1, UROD, CALCA, BICD2, PLAUR, PTGIR, H4C14, CRISP2, MCAM, PCBD1,
PLG, HRAS, TSSK2, SERPINF2, TLR5, CD86, CDHR5, GRAP2, CENPE, TTN, ETS1, CD22, IL1RAP, CTSG, S100A9, ITGB3, LEMD3, H4C1, IL9, ANGPT1, NAB1, TLR4, CHRM3, CXCL10, TNFSF15,
IKBKG, SIRT7, HAX1, MFGE8, ALOX5AP, CCL5, SELPLG, CTSV, PTPN11, PRTN3, WNT3, IL1A, PDE5A, ITGB8, RTRAF, ABL1, SPIN1, EIF2B4, RPP38, H4C5, FN1, NRP2, CD40LG, DUOX2, ATP8B4,
ICAM1, RHOA, NCF2, VIM, RARRES2, CCR8, AIRE, USO1, MUC22, MECP2, HLA-DMA, F2R, MSH5, SRF, MIF, SIGLEC1, CXCR4, MAPK1, HLA-DPB1, HSPG2, CCL2, SOAT1, MMP2, IL11, TIMP4,
FBLIM1, APLNR, EIF2S2, IL10, NOTCH1, MMP10, CNR2, PSORS1C1, H4C6, LOXL4, CAT, BCL2, BGN, ARHGEF5, XRCC4, SDC1, ITGAV, EDN1, H4C12, PTPRC, JAK2, TLR8, LTBP4, PDGFRB, LTA,
TNFRSF1A, BLK, MIP, PIK3C2B, UBE4A, APOE, PF4, TYK2, TAGLN, TRPM3, POLR1A, SLC47A1, GTF2I, FSTL1, NAA16, GLB1, H4C8, DLAT, BPI, TRPV4, CCL17, PVR, SOX2, GABPA, H4C4,
ITGAM, CAPG, PXK, PPARG, CDKN2A, SMURF2, TEK, FHL5, MTHFR, MNAT1, NOTCH4, SS18L1, IL7R, SYT1, MAPK3, GPI, HTR2A, DDX6, NFIX, GEM, HPGDS, TNFAIP3, POTEF, CHRNA9, RGCC,
EIF2B5, MSR1, IFI16, HIF1A, TREX1, CDH11, DGKQ, BLM, ENPP2, SMAD7, TSSK1B, COL1A2, EDA, KNG1, POTEM, TUBA1C, LRMDA, HSPA4, CD163, NANOS2, DUOX1, CSF2, TNFRSF9, PTP4A1, LAG3,
ITGA2, CCL18, CDCA5, SLC12A3, LIAS, SELP, TNPO3, SMAD1, POSTN, KLK12, PIK3CA, TG, CXCL13, IFNA1, IL12A, FBRS, DECR1, PLD4, RXRB, ACACA, SPP1, CCN1, BBC3, ASAP2, STAT5A,
KMT2A, CCL7, SETD2, TIMP1, FOXC1, FOXP3, PDGFRA, TNFRSF8, FGF6, YY1, RBMS3, H4C11, SMAD3, H4C2, MS4A1, SLC33A1, IL19, RNPC3, GGCT, SERPINE1, VWF, REN, MET, KDM6B, MMP14,
PAPOLA, FCN3, AGTR1, ADAMTS13, PRR12, CCL24, EDNRB, KITLG, MRTFA, SCAF1, PRRT2, ALB, ACTG2, VEGFD, TRB, ENHO, HP, MEFV, TNC, IL23A, H4C3, PTK2B, HOXA9, HFM1, MT3,
EDNRA, HLA-C, ISG20, FGF23, SIGIRR, POLD1, CYP21A2, P2RX7, FOS, SOD1, EP300, EIF2AK2, SPZ1, MAP2K7, H4C16, DNMT1, FBN1, HLA-A, PDGFB, RHOB, CCL19, TGFBI, RUNX3, FCGR2A, ROCK2,
POMC, PTX3, CDK5R1, HLA-DQB2, PHF21A, XCL1, NAT2, SMOC1, WRN, VEGFA, SPG7, IL12RB1, SUB1, UROS, IL6ST, YBX1, PTPN22, SCN9A, SIRT3, EZR, PGGT1B, RPP14, ACTBL2, ACP3, CYP2C9,
KLF5, NFE2L2, ACOT7, SF3B6, UTS2, IL17RA, IL34, TIMP3, PDE4A, JAK1, HGF, CXCR3, KIR2DS3, MTPAP, CSK, FGF2, GSTT1, MSN, ACKR1, NCF1, CXCL6, SDHC, ITGA5, PLOD2, PPIG,
IGFBP5, AQP3, SLC29A3, HPRT1, PIK3CB, MBD4, TRPM5, NOS2, HAVCR1, TIMELESS, NPPB, HLA-DRB5, CXCL8, MMD, CLCNKB, TPO, SLC6A4, GRB10, IL6R, SHCBP1, H4C9, COL3A1, GSTK1, AXIN2, NR0B1,
TSLP, PCM1, DIABLO, CNR1, IKZF2, PARP9, CYBB, REG3A, MBTPS1, ICAM2, FCRL6, SMN1, FLII, BCL6, ZBP1, NECTIN2, FOSL2, SLC25A1, TGFB1, LBR, PRKCB, IL25, HLA-DPA1, DNASE1L3, CRYGD,
VIP, TNFSF10, AR, GRN, RHCE, TNNC1, VCAM1, HLA-DOA, MPO, CYCS, MTOR, KRT20, HDAC5, ACTG1, IL38

Gene set: Systemic Scleroderma
A scleroderma that is characterized by fibrosis (or hardening) of the skin and major organs, as well as vascular alterations, and autoantibodies.. A chronic multi-system disorder of CONNECTIVE TISSUE. It is characterized by SCLEROSIS in the SKIN, the LUNGS, the HEART, the GASTROINTESTINAL TRACT, the KIDNEYS, and the MUSCULOSKELETAL SYSTEM. Other important features include diseased small BLOOD VESSELS and AUTOANTIBODIES. The disorder is named for its most prominent feature (hard skin), and classified into subsets by the extent of skin thickening: LIMITED SCLERODERMA and DIFFUSE SCLERODERMA. (Experimental Factor Ontology, EFO_0000717)
Link: https://www.disgenet.org/browser/0/1/0/C0036421
